# hyperkalemic periodic paralysis

Organism: Homo sapiens
Source: GenCC gene-disease validity submissions

Genes (1):
- SCN4A (sodium voltage-gated channel alpha subunit 4): strong (autosomal dominant, Genomics England PanelApp); strong (autosomal dominant, Labcorp Genetics (formerly Invitae)) PMID:1659668 PMID:9339683; supportive (autosomal dominant, Orphanet) PMID:17395131 PMID:20301669; definitive (autosomal dominant, G2P) PMID:1659668 PMID:1659948

Identifier: MONDO:0008224
